Organism: Mus musculus
Source: Alliance of Genome Resources disease annotations
Evidence codes: IEA electronic annotation

Associated genes (2):
- Il1rn (interleukin 1 receptor antagonist): implicated via orthology, IEA based on IL1RN (Hsa)
- Eln (elastin): marker via orthology, IEA based on ELN (Hsa)

Further genes annotated to more specific terms (4):
Cd40 Cd40lg Cat Ripk1

Disease: lichen disease
Conditions in which there is histological damage to the lower epidermis along with a grouped chronic inflammatory infiltrate in the papillary dermis disturbing the interface between the epidermis and dermis. LICHEN PLANUS is the prototype of all lichenoid eruptions. (From Rook et al., Textbook of Dermatology, 4th ed, p398)
Identifier: DOID:8574
Synonyms: Licheniform Eruption; licheniform eruptions; Lichenoid Eruption; lichenoid eruptions
Parent terms: is a Papulosquamous Skin Diseases
Child terms with annotated genes: lichen planus (4)
